OVERLAP CONNECTIVE TISSUE DISEASE
Homo sapiens, Enrichr library DisGeNET

Set type: genes associated with a disease
Resource: https://www.disgenet.org

Genes (12):
AHR ANK1 ANKH AR CALCA CYP1B1 DKK1 F2R FBN1 LRP5 NEGR1 SNORD116@
